ZNF878 (Homo sapiens): relations recorded in curated interaction databases

ZNF878 interacts with H2BC9 (IntAct/BioGRID) [PMID 30021884].